GO term: response to hypobaric hypoxia
Species: Homo sapiens
Database: Gene Ontology annotations
Description: Any process that results in a change in state or activity of a cell or an organism (in terms of movement, secretion, enzyme production, gene expression, etc.) as a result of a stimulus indicating lowered oxygen tension combined with low atmospheric pressure. Hypoxia is defined as a decline in O2 levels below normoxic levels of 20.8 - 20.95% and hypobaric is defined as atmospheric pressure below 0.74 atm (greater than 2,500 m above sea level).
Identifier: GO:1990910
Parent terms: is a response to hypoxia
Aspect: biological process
Evidence codes: IEA electronic annotation

Genes annotated directly (3):
- ADAM15 (ADAM metallopeptidase domain 15): involved in, IEA
- CREB1 (cAMP responsive element binding protein 1): involved in, IEA
- FIS1 (fission, mitochondrial 1): involved in, IEA
